Disease: lymphoproliferative syndrome
Species: Mus musculus
Database: Rat Genome Database disease ontology annotations
Description: A primary immunodeficiency disease characterized by immune dysregulation typically after viral infection, usually associated with Epstein-Barr viral infection.
Identifier: DOID:0060704
Synonyms: combined immunodeficiency due to ITK deficiency; Duncan's syndrome; Duncan disease; EBVS; Epstein Barr Virus Induced Lymphoproliferative Disease In Males; Epstein Barr Virus Infection, Familial Fatal
Parent terms: is a primary immunodeficiency disease; is a lymphatic system disease; is a Immunoproliferative Disorders
Child terms with annotated genes: lymphoma (1705); X-linked lymphoproliferative syndrome 1 (1); X-linked lymphoproliferative syndrome 2 (1); lymphoproliferative syndrome 1 (1); lymphoproliferative syndrome 2 (2); lymphoplasmacytic lymphoma (7); X-linked immunodeficiency with magnesium defect, Epstein-Barr virus infection, and neoplasia (1); Castleman disease (8); sarcoidosis (65); agammaglobulinemia (56); plasmacytoma (6); autoimmune lymphoproliferative syndrome (8); infectious mononucleosis (8); Granuloma (32); Macrophage Activation Syndrome (3); Tumor Lysis Syndrome (1); Immunoblastic Lymphadenopathy (4); Lymphangiomyoma (19); NATURAL KILLER CELL ENTEROPATHY (13); Lymphoproliferative Syndrome 3 (1); multiple myeloma (167)
Further genes annotated only to more specific terms: 1810
Evidence codes: IMP mutant phenotype; ISO sequence orthology

Genes annotated directly (18):
- Tbce (tubulin-specific chaperone E): ISO from ClinVar PMID:16199547
- Slc11a1 (solute carrier family 11 (proton-coupled divalent metal ion transporters), member 1): ISO PMID:16734634
- Ncr1 (natural cytotoxicity triggering receptor 1): disease progression, ISO PMID:22105417
- Ctla4 (cytotoxic T-lymphocyte-associated protein 4): ISO from ClinVar PMID:25741868
- Ung (uracil DNA glycosylase): ISO from ClinVar PMID:25741868
- Fas (Fas cell surface death receptor): IMP PMID:15148335; ISO from ClinVar PMID:18948840 | susceptibility, ISO PMID:7539157
- Klrk1 (killer cell lectin-like receptor subfamily K, member 1): disease progression, ISO PMID:22105417
- Pik3cd (phosphatidylinositol-4,5-bisphosphate 3-kinase catalytic subunit delta): ISO from ClinVar PMID:24165795
- Ifng (interferon gamma): ISO from CTD PMID:22617429
- Stat3 (signal transducer and activator of transcription 3): ISO PMID:22859607
- Xiap (X-linked inhibitor of apoptosis): ISO from CTD
- Plaa (phospholipase A2, activating protein): ISO from ClinVar PMID:16199547
- Flt3 (FMS-like tyrosine kinase 3): IMP PMID:15718420
- Ccl22 (C-C motif chemokine ligand 22): ISO from CTD PMID:35534561
- B2m (beta-2 microglobulin): IMP PMID:16282467; ISO PMID:9067691
- Il17a (interleukin 17A): ISO from CTD PMID:22617429
- Tap2 (transporter 2, ATP-binding cassette, sub-family B (MDR/TAP)): susceptibility, ISO PMID:10560675
- Sh2d1a (SH2 domain containing 1A): ISO from CTD PMID:10229804; ISO from ClinVar PMID:10898506
